# carbohydrate derivative transmembrane transporter activity

Organism: Escherichia coli K-12
Source: Gene Ontology annotations
Aspect: molecular function
Evidence codes: IBA biological aspect of ancestor; IEA electronic annotation; IMP mutant phenotype

Enables the transfer of carbohydrate derivative from one side of a membrane to the other.

Genes annotated directly (2):
- arnF (undecaprenyl-phosphate-alpha-L-Ara4N flippase - ArnF subunit): enables, IMP PMID:17928292; IEA; IBA
- arnE (undecaprenyl-phosphate-alpha-L-Ara4N flippase - ArnE subunit): enables, IMP PMID:17928292; IEA; IBA

Further genes annotated to more specific terms (35):
ampG, murJ, psuT, mglC, mrdB, melB, lplT, ddpD, uhpT, oppD, nupG, ugpC, oppF, nupX, tsx, ugpA, uhpC, ddpF, nanC, mglA, yeeO, pnuC, xapB, glpT, oppB,
nagE, yegT, nikE, nepI, ugpE, nupC, punC, oppC, nanT, ftsW

Identifier: GO:1901505
Parent terms: is a transmembrane transporter activity
Child terms with annotated genes: nucleoside transmembrane transporter activity (10); hexose phosphate transmembrane transporter activity (3); sialic acid transmembrane transporter activity (2); glycerol-3-phosphate transmembrane transporter activity (4); glycerol-phosphate:phosphate antiporter activity (1); N-acetylglucosamine transmembrane transporter activity (1); methylgalactoside transmembrane transporter activity (3); peptidoglycan transmembrane transporter activity (11); FMN transmembrane transporter activity (1); lysophospholipid:sodium symporter activity (1)
